superoxide-generating NAD(P)H oxidase activity
Macaca mulatta, Gene Ontology annotations

Catalysis of the reaction: NAD(P)H + O2 = NAD(P)H + O2-.

Identifier: GO:0016175
Parent terms: is a oxidoreductase activity, acting on NAD(P)H, oxygen as acceptor
Child terms with annotated genes: superoxide-generating NADPH oxidase activity (5)
Aspect: molecular function
Evidence codes: IBA biological aspect of ancestor; IEA electronic annotation

Genes annotated directly (10):
- NOX1 (NADPH oxidase 1): enables, IBA; IEA
- NCF1 (neutrophil cytosolic factor 1): enables, IEA
- NOX4 (NADPH oxidase 4): enables, IBA; IEA
- CYBA (cytochrome b-245 alpha chain): contributes to, IEA; IBA
- DUOX2 (dual oxidase 2): enables, IBA
- NOX3 (NADPH oxidase 3): enables, IBA; IEA
- NOX5 (NADPH oxidase 5): enables, IBA
- NCF2 (neutrophil cytosolic factor 2): contributes to, IEA
- DUOX1 (dual oxidase 1): enables, IBA
- CYBB (cytochrome b-245 beta chain): contributes to, IEA | enables, IBA
